intracellular membrane-bounded organelle (part 2 of 2)
Homo sapiens, Harmonizome dataset GO Cellular Component Annotations 2025

Organized structure of distinctive morphology and function, bounded by a single or double lipid bilayer membrane and occurring within the cell. Includes the nucleus, mitochondria, plastids, vacuoles, and vesicles. Excludes the plasma membrane. (Gene Ontology, GO_0043231)

Link: http://amigo.geneontology.org/amigo/term/GO:0043231
Set type: cellular component
Association: gene-cellular component associations from curated gene annotations
Measurement: association by literature curation

Genes, continued:
RPL3, SAE1, ERG, TRAPPC2L, ZNF705A, NCBP2, ZBTB21, PISD, C19orf47, KMT2C, SYCP3, PER2, ZBP1, SMU1, MPLKIP, MACROD1, UFL1, MAGED4, EYA4, SETD1A, SLF1, MRTFA, RCAN1, NRDE2, USP34,
HOXC8, BLM, RAD51, H2BC17, MESP2, ATM, ARL6, MEAK7, PPARG, COPZ2, CDCA7L, BTG3, MKKS, DAZAP1, MTREX, FIG4, APOB, GOLGA6A, TIMELESS, MECP2, MT1H, GLMP, LIPJ, STK33, RSBN1,
CLN6, EBF3, LSM6, RPS27A, ZNF211, PBXIP1, BEX2, COPS7A, H2AP, HNRNPA2B1, AIFM3, GMNN, PTPN18, S100PBP, ALKBH1, GPATCH8, IFT20, GOLIM4, UIMC1, THOC2, CALCOCO2, BAZ2A, SEC16B, ABCC4, LCORL,
EIF4A3, HOXC10, CCS, POLR3G, MGRN1, KCNH1, NUP42, ZNF616, NAA20, PARP14, IRF2, LAS1L, ARL6IP4, SMC4, CAMK2D, CLTB, IGHMBP2, MBLAC1, SOCS1, NPM1, JMJD8, CCNC, LMCD1, DMD, UBD,
FOXL1, CEP43, DBR1, SULT2B1, CFAP126, CDC6, DIAPH2, UBQLN4, CDK3, MAP3K7CL, PCGF6, TEX10, HOMEZ, PSMC5, GPRASP2, SNIP1, UHMK1, RXRA, PDLIM4, SOX4, PLTP, HOXD9, PUS7L, TRUB1, MPV17L,
TUBA3E, LATS2, ZNF780A, CYP4F12, ZNF529, RUNX3, CEP57, NUDT12, MBD3L1, PAXBP1, VXN, CIC, APPL1, EFTUD2, NR4A1, PTF1A, MN1, DNMT3L, PRDM8, POLR2J, PEMT, DEFB106A, OTX1, CLOCK, UFSP2,
TRIM66, LARP1B, ZNF304, RYBP, ZNF536, NAB1, ANKRD17, TSBP1, VAC14, PSMD14, CT45A5, BAG5, RNPC3, ISL1, ADAD2, CENPP, MBD3L4, SLC25A19, KIN, STK11, USP17L2, BAZ1A, CTTN, TIGD6, CLN3,
RBM15, AMBRA1, REXO4, MYO18A, MBD5, NAA40, RNASE12, RNF20, MACROH2A1, YAP1, ZNF808, RAD17, DICER1, EVI2A, IKBKE, VPS4A, ING1, S100A9, SIRT2, ANKFY1, TMEM63A, SSBP1, HSD11B2, SMARCAL1, PDCD5,
MMP14, CYP4F2, MRE11, AHCTF1, TRDMT1, ZCCHC12, EIF2B5, KLF9, RUBCN, FOSL1, SF1, MAML1, APOBEC3B, RMND5B, PITPNA, SLC39A13-AS1, CWC25, SH3RF2, GPC4, MPPE1, H2AJ, SVIL, ZNF48, HIVEP2, ZNF440,
PRKAB1, PPP1R10, PTPN22, NFIL3, NAP1L3, MBD1, RPP30, MEOX2, ZKSCAN7, NABP2, SNRNP200, IRX6, NSD2, TRAPPC6A, UACA, CREB3L2, ZNF436, PPP6R3, METTL23, TUBB2A, SPTAN1, ARID3A, RPS6KA4, PMP2, RPS8,
TSHZ1, ZNF431, ILK, IRF7, ARK2C, B4GALT2, FAM193B, OAZ1, BLOC1S2, WRNIP1, PRMT1, PRKAA2, LATS1, CDX1, GOLPH3, ZNF23, ILF3, ZNF184, ZNF451, RFXANK, ZNF721, RBMY1C, TRERF1, BHLHE23, ZNF180,
TINAGL1, HOXA1, NUDT4, TIGD2, IFT38, TADA3, ANKRD42, SMOX, BRCA2, PSMD10, CENPB, PPP2CA, ZXDC, UBE2Q2, RUNX1T1, CHAF1A, RBMS2, FOXR1, TOP2A, HINT3, EHD2, POLR2B, MAGEA6, USP17L22, PRDM4,
CDC5L, ZFP91, PIDD1, ZNF764, FOXN4, SERPINB6, PBX1, NHERF1, DTWD1, ANXA13, SLBP, HIP1R, RAP1GDS1, DDX3Y, PUS3, H3-7, USP17L4, SETDB2, ZIC5, CDKN1C, CLIC1, CASC3, HSPA6, MED13, BIN1,
PPIL1, ESRRB, MOB1A, PPP4R2, ZNF24, CALB1, HASPIN, TICRR, DAPK1, TLE6, NEUROG1, RASSF2, TFAP2B, TEKT2, HNRNPUL1, PALLD, RAMAC, RAD21, ZNF391, MYOF, CHD1, THOC5, PRNP, NUPR2, CBLL1,
IGF2BP1, ZNF432, COPS4, RYK, NXF2, UBA52, MRPL19, ILRUN, ANKRD23, EPS15, KLKB1, PRMT3, LUC7L3, HAO1, HPSE, PCF11, SAMSN1, SND1, ELAC2, PSMC6, SS18, ZNF426, UHRF1, MRNIP, HDAC5,
SMG5, H2BC13, UBE2K, CASP6, PSMB10, FOXF1, SLC6A4, METTL16, CCNK, PLCH1, INPP4A, RCC1, CSRP2, ITPKC, ZNF664, NKX1-2, SLCO5A1, METTL6, CCIN, SFXN4, MCM3, ALOX15B, MEMO1, SPINDOC, STYX,
ICOSLG, NR3C1, GMCL2, ONECUT2, ACKR2, NANOS2, SHFL, SMC6, PPID, ZPBP2, SP100, ZFHX3, HOXC11, IGF2BP3, MEOX1, SETD4, USF2, NOTO, DUSP2, NFXL1, DECR1, ZNF429, SLA2, DNLZ, RERE,
ZGPAT, DDX5, CENPE, ARAP1, RPRD1B, ETV1, PABPC1L2A, HELQ, CRNKL1, ECPAS, CNOT2, SNX10, SMARCD1, ZNF268, EIF2AK1, HIVEP3, TOR1A, HMX2, SHOX, CTSF, BLNK, EMX1, CDY1, CDKL1, ZFP30,
CTSK, PGK2, ARB2A, ROPN1, INTS13, INTS14, PNO1, LYN, DCUN1D4, ZNF607, SCMH1, MAGEH1, EEF1E1, B4GALNT3, ANKRD6, A1CF, PSMB4, NFE2, C19orf33, RNF138, ADAMTS9, SCCPDH, VGLL3, FOXF2, DEK,
SLC25A42, H1-1, PIF1, MGST2, ARHGAP30, GPBP1L1, ZEB2, ZNF136, ACOT13, WBP4, FTSJ1, CAPN3, EXOSC9, S100A7, MT1A, RBMS3, LAP3, AHRR, ATP2B4, EED, TRMT9B, AQP9, GATA3, VSTM2A, ZNF561,
ZNF25, P3H1, ASH1L, PCYT1A, ZNF160, MSL3, SEC23IP, STH, KRT7, PARP4, GDNF, RAG1, NANOS3, ABL1, MOB2, EMG1, ZW10, ABCA13, RBMS1, SPICE1, CALB2, UGP2, FABP2, NCS1, NLRC5,
HOXD8, PABPC4, DENND1C, FOXO6, TLDC2, OAS3, GMEB2, OTUD5, PRKCSH, SFPQ, PDZD7, DSPP, MCC, SYNPO2L, WDR74, RAD51B, RAB41, MAGEA1, PFN1, PATZ1, CRK, USP51, PPP4R4, TLK2, LIN9,
ZBTB49, PKP4, NDC80, SPATA4, SMYD1, ANKRD13B, LEO1, CFTR, KLF6, IRF2BP2, KAT6A, CSPP1, NIPSNAP3A, ASF1B, ZNF587, HOOK3, SYNPO, TMEM53, DGKI, ZFYVE16, BPTF, DNTT, MYCBP, GAK, ZFP36L1,
TRIM35, POLD1, PPP1R11, ATF7, ABCG1, BMP2, RTKN2, SNUPN, FSBP, ECSIT, LGALS9, UBA5, IKZF4, MCOLN1, GPR88, IRX3, STPG4, TLE7, TBK1, WDFY2, UTP3, HSD11B1L, PASD1, HDAC3, NFE2L1,
EN2, SRSF11, STRA8, NTS, ITSN1, CCDC137, PAPOLB, PIH1D1, DST, GATAD1, PDCD11, MAN2B1, ZNG1B, BLTP1, CCNI, PRPF19, ZNF813, ARVCF, AICDA, GRHL3, ELANE, DENND4C, SPART, APTX, GUSB,
ACKR3, ZNF878, CCDC174, MIPOL1, IP6K2, USP17L7, SAFB, AHR, TDP2, PIR, H2BC26, TSPY2, TLE5, BUD13, DDX51, NPM2, S100A5, ZNF699, RAN, CFAP298, SLC25A11, GEMIN8, ARIH2, NCBP1, NUCKS1,
UBAP2L, TEKT1, PWWP2B, CAMK1D, HUS1, SNRPA, C2orf42, NKX2-2, MSH5, SERPINA1, UHRF2, ANKRD1, IDE, THYN1, ATMIN, CTSL, MAX, CCDC134, TXN2, CTNND1, CHAF1B, PTMA, CETN2, SUV39H2, ZNF366,
RPA4, ZBTB20, POLR2A, COPB1, DMRTB1, ZNF574, ZNF624, RIBC2, RPL37A, JMJD4, DOT1L, PHF1, SSBP3, USP36, PLA2G15, PTCH1, TP53TG5, RDH14, ODF1, DUSP5, DUX5, ERGIC2, LPIN2, TRO, ANKRD16,
EYA2, ZNF124, PQBP1, CDK14, EEF1B2, ASB2, PRPF3, SAMD7, CCNB3, MDC1, USP17L8, PHIP, STX1B, CRADD, TLE4, VTN, KLHL15, USF1, PRDM13, PMAIP1, TSLIG3B, YWHAE, ANKRD54, ZNF761, HEXA,
TCEAL7, ANXA9, FAF1, EXD2, UBA1, API5, MSMB, FIRRM, H2AC11, DKC1, DCLK3, DLC1, PSMC2, PRC1, SIX3, ISCU, GPS2, AURKC, SLC39A11, TSPYL5, TOP1, MED24, TNP1, TP53BP2, RBP5,
WRN, HSPB7, DDX53, CDK11B, PLK5, PRSS23, DOCK10, MLXIP, NKX3-2, RAET1L, AXIN1, KRT5, ZNF556, METTL18, DUSP10, ZNF302, SAP130, HHEX, TRIM39, USP37, PPP5C, CLTA, PNMA5, CYP3A4, ERCC5,
PHF12, FERD3L, PHAX, TRMT10C, ANKLE1, CELF2, HSPA4L, USP17L1, DCTPP1, NFE2L2, NKX3-1, PTPN13, PAXX, AIFM2, SOX7, PHC2, H2AC14, BNIP3, HMG20B, PLK2, ERCC2, SOX11, BCL6, SYNCRIP, MAGEA3,
SCGB1D1, ATP11A, TSSK6, CENPU, GOLGA8K, PRMT2, ING3, IKZF1, RNF126, FER, ZNRF2, TSC1, GPRC5D, UBE2J1, HSPB8, TBXT, DNAJB8, BRD2, ZDHHC17, PLSCR4, ARNT2, BCL2L14, BKGD, FRK, NUMA1,
TCF12, CC2D1B, MAGEB17, USP39, TENM1, SMYD2, RTCB, ZNF560, DHX16, CDK1, NCDN, RANBP1, DYRK3, RB1, IRF5, ZNF140, FOXA2, KRT16, ITGB3BP, EEF1A2, FGF13, RBM45, USP12, TENT5C, ITM2B,
ORC5, ZNG1F, BUD23, ZNF335, IRF4, LRPAP1, CDC73, SMG6, PRCC, UBE2C, AIRE, PUS7, CCNB1, TACSTD2, RPL9, ZNF619, PREB, CDK5, COLEC11, SPANXA1, LSM2, GLRA1, CHEK1, NANOS1, TFAP2D,
MFAP1, CSNK1A1L, TRIM7, TMEM65, NME8, H2AC7, IRX2, SF3B3, HDAC10, XPO6, SHOC2, LMNA, RAB20, ZNF397, RND1, RABEP2, DDX42, ARPC3, USP21, SMNDC1, SETD5, FAM107A, IFI35, SERPINB3, ZNF729,
FZR1, FANCL, KLHDC2, ZNF638, CAND1, MAGEF1, GTF2I, PRICKLE1, RNF2, RORC, YY1AP1, C2CD4B, VPS72, SNRNP25, RAB31, CCNL1, PTP4A1, USP1, INTS10, WDR77, SSB, KISS1R, MDN1, SPRN, CSF2,
NLRP12, KDM4B, HDGF, NPAS2, TYK2, EPN3, NEDD4, KPNA2, APPL2, DMRTA1, ZNF69, PPT1, RPS27, TBX2, AMER1, MOB1B, SERF1A, MED4, ZNF514, USP17L12, BCL9, CCZ1B, LURAP1, MAGEL2, NAT10,
PAGE4, REC8, SOX2, NSMCE2, ZNF771, NFATC4, DNAJB1, RUMY2, RFC5, ATF6B, ZNF772, DDX10, TCEANC, USP4, NUDT21, APOBEC3G, MYC, PRX, HAPSTR1, NDUFAF6, ZC3H4, ATRIP, AKTIP, TIMP3, UBB,
DUX3, PIK3R2, RPS3, COMMD4, PLA2G4A, DIS3, PPARD, POU2AF3, FANCE, EIF2AK3, KMT2B, MAU2, PDCD6, GSN, ADCY10, FBXL3, U2SURP, DHX33, PARP9, ATXN1, IGSF8, ANXA2, AGO3, CITED4, MYPOP,
STAT5A, PLCZ1, KDM4E, ULBP2, ASF1A, GANAB, SS18L1, GSKIP, NCOA3, SMARCE1, TSLIG2, MAPKAPK5, PHF5A, ESS2, TSLIG3A, DDX39A, SNAPC3, TALDO1, DLST, TRMT10B, BATF3, DONSON, SMAD6, MED6, DTL,
TMEM190, SMC1A, SPRY2, CNOT7, APOL4, BIRC5, RRAGC, ZNF550, MDFIC, NT5C, BRF1, ATOH1, NSUN2, WBP2NL, HNRNPD, ZMIZ2, DDX19B, EVC2, CPEB2, METTL8, BCL2L15, ARPC4-TTLL3, ACTR3, UBE2T, MED18,
DDX25, ZBTB4, CASP7, TESC, SIX5, UGDH, CYP2B6, KAT2A, SRPK1, FGFR2, PDCD4, NMNAT1, CTBP1, OTUD7A, CTC1, ZNF212, PKD1, PURA, FBXO11, PCDH1, METTL1, NANOGP8, HMOX1, BRMS1L, H4C15,
GCM2, HDAC2, LSM11, AP4S1, CTNNBIP1, LGALS9C, NFIB, L3MBTL1, FNBP1, AIRIM, UBE2F, RPL5, PYDC1, IGFN1, XRN1, NFKBIL1, POU4F2, ST18, POU2F3, AQP10, AARS1, ZNF549, WT1, RBM20, FABP9,
CDYL, SNX19, NCOA4, RAB3IP, GTF2F2, KCNS1, MTOR, TRAPPC14, DNMT1, PROC, MVB12A, KDM4F, SNCA, SIRT1, MCMBP, SSX1, OVOL1, XPA, SP3, PPARA, SMARCA2, SDCBP, POU3F1, KCNA6, BIRC7,
TXK, BCAS3, OLIG3, SCML4, FYN, PPP1R8, PRKD2, PARD6G, MYPN, CHRNA3, WASHC2C, BTG1, DNASE1L1, NUDT16, HSPA4, HOXC5, ZNF14, MEF2A, SLC25A1, GPBP1, ADNP, HOXD3, CNOT6L, PEX11B, ATP6V0A2,
MCM7, PLEKHM1, RBFOX1, BRWD1, MCM8, PPRC1, SLC15A3, ZKSCAN5, XIAP, RAB2A, COPS7B, NELFCD, SPINK5, PADI2, KHNYN, MAGEA10, NR1H3, RPS2, CT83, GMEB1, ZNF197, ZC3H13, UBE2D4, CPNE3, NOVA2,
OXR1, FAT1, TGFBRAP1, BRCA1, SRSF4, PRKAG3, FOXP1, PEDS1, BNC2, RPSA, POLM, DMRTC2, PAX6, SHMT2, PRMT5, POLR2I, NAB2, PLCB1, RBM27, DIDO1, GRIPAP1, LRG1, PPP2R5E, ARMCX5-GPRASP2, CDK13,
DNA2, ZNF880, ZNF33A, GSTM3, DLG1, ZXDB, PTK7, ZNF841, SART3, CEMP1, RSPH1, SPZ1, MBD3L3, TECPR1, ZNF337, YEATS2, DBNL, NUDT10, POLR2L, OOEP, TCERG1L, SPAG6, ZNF93, HOXB7, STAG3,
STRADB, CENPO, CPQ, DCT, QSOX1, PTBP2, NFYC, EXOSC10, NDFIP2, MAZ, KDM5B, MSN, ELP3, RPS13, SEPTIN4, MAGED1, AP1G1, NFKBID, MAMSTR, CDK6, HNF1B, PCGF5, EXOSC8, LARP7, RSRP1,
CSNK2A3, NFRKB, FAM81B, CD274, HCFC2, RBMX2, CECR2, MATR3, HACE1, MCM10, ZFP14, VPS53, GNL1, SORBS1, ZNF544, NPHP4, NFATC1, ZNF670, THUMPD2, MLLT6, BAZ1B, CDK11A, SMARCA4, ADRA1A, STOX1,
PIK3R1, CYCS, SOX21, SLC19A1, SDE2, MAPK8, DAB2, NFATC3, ACSS3, NXT2, ZNF557, ZNF454, YTHDF2, KRT2, DMRTA2, BAZ2B, IFRD2, NFU1, MOB3B, ETAA1, HEYL, DYRK1A, PIWIL3, ERGIC1, CDKL2,
TOMM34, NKAPL, INSM1, KDM4A, EGLN3, PHF7, TP53BP1, DDX17, FOXP4, CHFR, RRAD, ANXA6, RNF216, PSMD3, METTL4, AZGP1, SAP30BP, CCND2, PHF6, KBTBD6, RUVBL2, GINS1, NTMT2, CALR, MAD1L1,
TSPYL6, NELFB, AZIN1, ATF7IP, SRPK3, EIF6, CEBPG, FBXO32, TTBK1, BHLHE22, SNRPD3, RAD52, PRPF6, FOXO3, H3-3B, ZNF75A, ZNF343, SRSF2, COMMD3-BMI1, KAT5, CTNNBL1, HSDL1, ZFP1, SPIC, SSBP4,
BRWD3, PSMD9, CLIP3, ANXA10, CAMK4, EXO1, KDM1B, GNAS, RIMBP3, BABAM1, CNST, TRA2B, RBM22, ZNF33B, ARID2, ZNF668, NR2F6, NAIF1, GSK3B, GLIS2, PRR7, CSTF2, C3orf38, KMT5C, BTAF1,
H3Y2, S100A12, HP1BP3, DMRT1, ZNF528, RBM3, ZNF594, LIPN, HCLS1, ZNF485, LEF1, RPP40, DNAJB6, CDK7, ADAR, MDFI, TARBP1, KRT76, UBE2E1, ZNHIT3, KLHL31, TERF2IP, PAX7, SKI, ERCC6,
KPNA4, TRIM15, ACBD6, FXR2, SMC5, HIPK1, ZNF423, LMO1, PER1, LTC4S, FOXI1, MAGEA8, ZNHIT6, HMGN4, MAGEC1, DUSP16, ABRAXAS1, NEK1, STAM, THRA, SIRT5, YWHAQ, ZNF250, SLC25A15, TRAIP,
ALKBH2, XPO7, CHP2, RGS8, H2AC6, MAP2K7, MSH4, DDOST, ODAM, ASAP3, KIF11, FABP3, H2BC11, TPX2, RAB33B, ZNF345, CYP2R1, LPAR4, PTK2, SPATA24, SPG21, CETN1, PTK2B, ITPKA, ZNF589,
CSNK1G3, PRKACG, NFIA, ERBB2, ACTN4, CHML, PSMD1, CACNA1A, COPS8, SP140, TRPS1, SNAI2, TLK1, SOX9, MAPK1, ZNF703, ZNF875, POLE, IQGAP1, TYRO3, IRF2BP1, SIN3B, TCF7L1, UBE2D3, SMN1,
CSNK1A1, SNRNP40, GABPA, AMACR, EIF4G1, E2F6, CABYR, KLHL22, DPRX, ADAM10, DNAJB7, ZNF750, TNKS2, ZNF385B, RIPK4, CYB561A3, PHB1, SWT1, ETS1, CHORDC1, AK1, PITX2, ZNF484, MECOM, NKX6-3,
BRD1, ZIK1, WTAP, H2AX, ADAT3, ENDOG, SLC30A9, MAPK13, KCNK1, PRIMPOL, LTF, UBE2J2, RBM8A, LIPK, RGS2, PSMB7, SEMA4D, SNRPB2, RCOR1, CMYA5, BSN, VGF, AKIRIN1, CCN3, ABCA9,
TRAF4, JMY, CD1B, ACTL6B, SETX, EZHIP, TEAD2, SLFN12, MAD2L1BP, GORASP2, MDM2, SAMD9, CDK20, MAEL, FKTN, MORN3, PPP1R7, UBE2S, AK6, WWP2, PCBP3, POLDIP2, TRMU, REPS1, WAPL,
ZNF142, PIP5K1A, HDHD3, WBP2, PATL2, MARF1, EHD3, ANKRD49, SCN3B, DNAJC5, PRDM14, RORA, MAGEB10, CCNQ, HNRNPDL, ZNF684, CYP4A22, TEX264, OSBPL9, AURKA, SUPT5H, DCUN1D3, STOML1, SNRNP27, ZNF324B,
HNF1A, OSBPL5, CYP2J2, ZNF559, HIP1, PARP2, ZFP36L2, GJA1, UBE2O, TLX3, CBX5, MOB3A, RIOX1, TECR, METTL14, RNF8, HSD3B1, EGFR, MAP2K2, GOLGA8M, EXO5, NELFE, ZNF425, WASHC2A, HMX3,
RITA1, TIGAR, RPL30, CDKN2D, ZFP82, PLK1, EOMES, H2BC21, DYRK1B, ICA1, USP45, SPECC1, RNMT, RPL4, RUNX2, ZNF19, MLLT3, SERTAD2, SPMIP6, PHB2, DCUN1D5, PRDM2, ZBED6, FAM120C, NOAZFP,
ZNF776, SETMAR, KRTAP11-1, PDHB, RACK1, HOXC9, ZNF799, CTCFL, DNAAF3, CHCT1, ZNF32, RRAGD, TSSC4, TRAPPC6B, GTF2B, TAF13, LMO7, HORMAD2, TAX1BP3, XRCC4, USP40, MYD88, NCAPD2, SUN1, AJUBA,
DGKH, H3-4, ZNF316, PPIL4, RAB30, TTK, TRNP1, TCP10L, PABPN1, KMT2A, KATNBL1, ACOD1, NFKB1, PUSL1, SRSF10, ZNF888, REV3L, KRT10, FHIT, PNRC1, NR2F2, FOXP2, GID8, AGAP3, PDE4DIP,
AKR1C3, KMT5A, DPY19L2, ZRANB1, FOXJ3, GNPAT, SALL3, SCRN1, NFATC2, ARL4A, DPPA4, NFKBIZ, CLCN4, ATP5PB, YBX2, LHX8, ZNF700, RNF112, IQCN, RAD51C, CYP27C1, VSX1, HDAC4, CBX7, AP1S3,
TACC3, DHX36, PHGDH, ASH2L, PHEX, ZDHHC20, SPATA31H1, TYMS, CLUL1, IFRD1, RAB11FIP5, PMIS2, RAB14, EXOSC2, BNC1, PSMC4, TCF7, ZCCHC18, AAK1, SPANXA2, ARID5B, PGAM2, ZMYND8, THAP2, PANK3,
RRN3, CDKL5, SMARCA1, GNL3, FOXJ2, COIL, TYR, TP53INP1, SESN1, MED19, SOX15, ZNF292, ETS2, HCFC1, NFX1, SKOR2, ZNF266, BCL2, IP6K1, FBXW7, HECA, TBX18, PFKM, ZNF540, CTSZ,
SYAP1, NKX2-3, NKTR, ZNF784, ZBTB32, PKMYT1, TESK1, ESCO2, SNURF, OLIG1, ARL3, SLC25A6, MRPL44, ZNF101, POLR2H, TOX, POMP, PRMT8, FOXH1, KDM6A, DEFA5, MAP1S, ZNF395, WEE2, HEY2,
DACH1, SRRM2, CRTC3, ZNF585A, ZBTB47, RECQL, H1-6, PARP12, POLD2, MAT2B, MACO1, UBR5, MYBL2, USP48, MTPAP, ATP2B1, ACTG1, COPS6, STK17A, GET1, FAM53B, RGS5, TRIM22, PPIA, TJP2,
ELAVL1, TGFB1, PMP22, ITPKB, FBXL17, NUDT11, TCEANC2, CD63, PHACTR1, SAMD1, KLF7, TESK2, KDM1A, MAD2L1, ABITRAM, TUBA3C, FUCA1, GSX2, ELP6, AKT2, HMGA1, FZD7, TEKT3, EIF2S2, UBL4A,
ZNF225, RNF34, ATXN3L, CD2BP2, POU4F3, MOV10, RPL17-C18orf32, PKP1, ZNF10, BRD3, MTA3, PKD2L1, RBM42, SIX1, NSMCE4A, USP5, H1-10, SUPT4H1, PLK4, ADPRS, ZNF398, EIF3E, NHEJ1, H2AC4, TOB1,
F2R, HOXD11, SLC5A1, FAM241B, UBIAD1, CPHXL, N4BP2L2, YIPF5, TBX21, KARS1, CD1C, STK24, ZNF121, SLC39A9, FMO3, SMARCA5, ASRGL1, HESX1, CTDSP1, ATXN7L3, MLXIPL, H1-0, MEGF8, ZNF569, PNRC2,
TLE3, MAGED2, ACACB, TARS3, CENPC, MAGEB6B, GATA4, RBM38, OSGEP, RAD54L2, HIF1A, NCOA6, SCAI, NOS1AP, DPM1, DMRTC1, GMCL1, MYB, FOXI3, VBP1, PRTN3, NR2F1, PIWIL2, PRKN, HDAC6,
MED8, CYP2D7, TUBB6, ZC3H3, MVK, PNLDC1, GPRC5C, GPC6, RNF10, VGLL1, SAFB2, ETV3L, MMS22L, ESRRG, SOHLH1, BIVM, MAGEB16, POU2F1, MOCS1, NUDT4B, ZIC3, FOXA3, NR1I3, MAP6, ARHGAP11A,
DVL2, PRICKLE4, ZNF766, SPARC, NIBAN2, RPS12, SNAI1, SARS1, S100P, NUP85, BCOR, DEF6, NOP2, SPOCD1, CREB5, BARHL2, CCNP, EMX2, HSFX1, TEN1, NEUROD4, PTBP1, NKX2-8, FGF10, FMNL3,
SPHK2, RBM6, AHDC1, PTPMT1, FOXD1, PARP15, NFYA, HENMT1, AGR3, HNRNPA3, ATF5, PRPF31, STAM2, VAMP2, FTCDNL1, UBLCP1, ABT1, RPL7A, CLU, ZNF547, RBM11, EPCIP, RANGRF, TMEM89, NYNRIN,
HES3, RPL15, ZC3H12D, EIF2AK4, RCAN3, PRKX, RETREG1, ZNF43, FMN2, PDZD2, FOXE3, TCTN3, GPER1, INIP, CTSC, TNFSF13B, STS, SLFN11, ZNF704, WDR26, APEX2, UBXN1, H2AC12, SMURF2, MBTD1,
SF3B2, ADCYAP1R1, PCP4, MPHOSPH8, ELF2, PADI1, DAXX, UBE2QL1, SEMG2, NR3C2, CLINT1, CLCN6, DYNLT4, EGR1, SERBP1, PURG, RMND5A, CYP2W1, TFEC, ECT2, LHX4, EXOSC5, ZNF770, TMEM250, CENPQ,
JAZF1, CLSPN, RFXAP, VPS51, PRSS37, ITPR1, LOC107987545, NKRF, TBX10, PGBD5, STARD3, MAD2L2, NEUROD2, RBM26, SUPV3L1, CRYAB, HSPB2, DRAM2, VDAC3, TEX35, CFH, PPP1CA, RNGTT, SRFBP1, KDM3A,
SENP2, CLDN9, OVOL3, ZC3H12C, LITAFD, RAB11FIP2, ABCA3, TSPAN1, RALGDS, KLF1, INTS12, ZNF438, LIMD1, OPTN, PAX8, ZNF347, NFKBIA, SPATA33, BAG3, YWHAZ, ZNF765, PARD6A, JPH2, RLIM, UFD1,
YLPM1, ZNF521, KHSRP, VSX2, MALT1, TC2N, RARA, AKAP4, ZNF689, NELFA, SAP18, ATN1, STK39, BRF2, SAXO6, FGF12, ZFY, XRN2, BUB1B, PPIE, PIWIL1, TGFB3, RPS24, HSD17B6, PDIK1L,
GEMIN2, RPRD1A, SETD2, AQP8, PITPNM1, IGFBP3, COMMD1, AQR, CLK4, BCL10, ZNF217, IWS1, TEAD4, GCM1, CNPPD1, THOC1, JPT2, MEN1, BANF1, HMX1, VPS29, GSK3A, NASP, PSME3IP1, PRPF38A,
HDAC7, HNRNPC, TTI2, PYROXD1, H1-2, SRSF1, RAD51D, PABPN1L, MSRB1, ZMYM2, PLD4, FABP6, PAPOLA, PSMB6, KPNA5, ADAP2, INTS4, UGT1A6, NXF3, RBFOX3, CPSF1, INPP5E, DAZAP2, ZBTB3, KLF15,
CYP2F1, HMGB2, SLC25A2, SCFD1, PBX4, SPTBN2, LPAR6, MAFF, PPT2, DFFB, ZNF256, LMX1B, TPRX2, PRMT6, NGRN, DNAJC13, TCF21, SOX6, SF3A3, C16orf78, PCNP, APBB3, TRPM7, OGG1, VRK1,
CCNJL, PRDM10, KDELR3, KCNN4, FOXM1, IMPDH2, PLEKHG4B, RPL23A, NSD1, HIRA, PTMS, ZXDA, PSMA2, GINS3, NRF1, MAPK15, SIK2, SPAG8, HSD3B2, TMBIM1, ADARB1, SERTM1, ZNF501, NFIX, ELP5,
MARCHF1, TARDBP, GPS1, THOC7, AQP11, TRIM26, HMGN3, ADNP2, SUFU, UBA6, PPP1R13B, SQLE, TBC1D14, ZNF324, ECD, KIF20B, PLAGL1, CROT, POLR1D, SINHCAF, STOM, LITAF, RAB5A, KNL1, OTUD3,
TENT4A, BNIP3L, SRC, NRIP1, TSHZ2, MYBL1, AGFG1, TDRD9, ZNF396, PCBP4, USP3, MED15, PDHA2, EVX2, OAS2, PTPRE, RAD9B, HOXA5, DPY30, SMARCAD1, SOX1, PRKCI, PEA15, NAP1L1, TBR1,
SUPT7L, ZNF804B, ALYREF, CD74, SPACA9, RBM7, CCND1, STAT4, CSF1R, TH, SLC66A1, MED23, ZNF586, BARHL1, ZNF433, PRRX2, ZNF669, CHD1L, SOX10, CCNI2, BANF2, H2BC18, KHDC4, PYDC2, CCDC86,
DAPK3, CDCA2, ZBTB33, TGFBR1, HIPK2, TRNAU1AP, TMEM192, TNS1-AS1, HBP1, GPR174, WDR11, CYP4A11, CALM3, GRAP2, TIGD4, TSC22D4, DCAF8, MORC1, SPIN4, TSPYL1, AGBL5, ANXA11, SFMBT1, HNRNPH1, ASCL2,
SEC13, VAX2, SEPTIN7, TRMT10A, RFX3, ID4, CCNA2, MEIOSIN, TBX15, ZNF655, MPHOSPH6, RAPGEF1, TAF9, MTUS1, CXXC1, ZNF319, SALL1, DIAPH1, POLR1A, CELF3, MGMT, MAP3K7, ZFP37, ANP32E, ZNF296,
SNRPF, CUX1, BNIPL, VDR, ONECUT1, CYP39A1, UFM1, HNRNPR, LIN28B, AP1S2, TEAD1, PBK, CRISP1, KRT8, P4HA1, DNAAF4, IRX1, FGF14, PSME4, CSE1L, ZNF837, PCLAF, ZNF267, ATP5PO, OLIG2,
CBX6, ZNF311, SFTPA2, RPL22, MEIOB, BCLAF1, TMEM115, STK11IP, PTGES3, KMT2E, MIA3, SEC31A, NAT14, FUBP3, DUXA, ATXN3, GBX2, MCM4, NME1, RALYL, NTHL1, WDR20, TEX15, CLIP1, ERCC3,
INO80, BTBD7, IGF1R, ZNF3, PRDM15, HOOK2, HSPH1, TCF19, PDXDC1, ZC3H12A, CABIN1, TRIM28, ACTL7A, MOSPD1, TMED2, FRAT1, RBM10, TBX22, CHRAC1, RIPPLY3, SMAD2, SNAPC5, ZNF551, DBH, EID2B,
PRKACB, SSX3, ATRAID, CYP1A1, H2BC12, HSPA14, CPNE1, UBE2V2, TAF15, FGF1, H2BW1, ZBTB38, SENP6, ING4, NFAT5, ZNF480, C1D, PMF1-BGLAP, TSPYL2, ETV6, SSUH2, LIG4, DMRT3, CEP85, UPF2,
PITHD1, ZNF473, AHNAK2, IRF3, ERBIN, CUX2, MED14, PRDM6, CIDEA, PSEN1, HSP90AB1, MED31, PPM1D, RESF1, TAF8, PEX19, CENPI, POGZ, PRDM16, DDX54, ISL2, MAGI1, RRP1B, TBX5, SLF2,
TM7SF2, DRG2, CIAO2B, RAD54B, TSPY4, ZBED1, STRIP1, EYA3, NUDT3, OCRL, HSBP1L1, TET2, TLR2, PODXL, CLNS1A, YWHAB, LOC102724428, JUP, DTX3L, PPP2R5C, CBFA2T2, ZNF407, RBM5, SAC3D1, ZNF846,
SNRPB, MNX1, WASL, ENO1, NR5A2, GAPDHS, USP9X, HES4, MED20, RPAIN, TFCP2L1, CD24, CLDN2, SYT13, SPATA18, ZNF583, NEK7, PABIR1, CCN2, KPNA3, SNU13, RGN, ZNF541, SBDS, TSSK2,
ACTRT1, WDR24, YBX1, ZNF658, AP3B2, GRWD1, USP35, ZNF582, ZNF354C, CD84, SSRP1, TBX6, FEZF2, SART1, CYP1B1, ZFP69B, PLCG2, CRY2, RBM33, AP1M2, RAB3GAP1, PSMD7, DDX11, ACAD11, ACTL7B,
ALKBH5, PPIB, CYP2E1, VDAC1, BAG4, PSMG2, PRCP, HIPK4, HSD11B1, RMI1, PKIG, THAP5, NTMT1, ZEB1, RPL10A, ESRP2, VRTN, AP3S1, KDM2B, PABPC1, ARMC8, ZNF384, ASCC2, H1-3, XBP1,
APLP2, PSME3, HIPK3, RSRC1, HDAC9, PTH1R, ZNF224, CHD8, REXO1, GRB14, LSM3, TIGD7, PAX2, IRAK2, ZNF814, SMG7, ARIH1, POLGARF, HMBOX1, APBB1, VGLL4, PARP11, CEMIP2, MTCH2, SPDYC,
SYCE3, CTSH, TAF7, FAM53A, ANG, PTPRK, FBXO5, EZH2, PRDX5, LSM4, PEG3, BAG6, RFC2, DET1, DUT, BATF, SOX14, DPEP2, PML, ZNF133, SREBF1, EIF5, TRAF7, NKX6-1, TRIP4,
CCDC62, PSIP1, DYNC1I1, TMED5, CNOT12, LYRM4, ARGFX, PRDM5, FAM184A, OIP5, SNF8, BRSK1, TEX55, GGH, SNAPC4, TRIM52, NCAPH, POLE2, SACK1G, ZNF891, BICRA, ZNF490, PTGES3L, ANXA1, ABCA1,
RBSN, TSPYL4, SKIC8, MTPN, SOX13, PPP1CC, CREBZF, XRCC2, CPEB4, FNBP1L, GCNA, TRIM21, TWIST1, AURKAIP1, ABCA7, HSPA1A, NR4A1AS, TSHZ3, MYOG, LMX1A, RPS6KA2, MCRIP1, ZIC2, NEDD9, TMBIM6,
NUAK1, ZNF785, POLH, MUC5B, GRB2, XPO5, PPP2R5D, ORC4, SH3BGRL, MISP, BMP2K, LIN28A, RIPPLY1, GPRASP1, NDUFAF3, PP2D1, PLAA, PRAG1, MED10, DDX6, FBXO38, UBXN2A, CDC34, PBRM1, POLL,
H2AZ1, GPRC5B, PITX1, FABP12, SKIL, S100B, LDLR, ZNF77, DHRS4, PTP4A2, NR1D2, ZNF705D, DACT1, GOLGA8S, ZNF580, OLFM2, MEAF6, SERTAD3, NR2E3, NR4A3, ELAC1, ETV4, SUMO2, SUMO4, ZFYVE9,
AKIRIN2, HMGN2, TBL1XR1, RFX1, HMGB4, HOXA11, MAGEA2, BHLHA15, EDC4, CYP2U1, WAC, DES, GNA13, CTNND2, USP50, BNIP1, ERCC4, GOLGA6B, PCGF3, DCTN4, USP44, MYCBP2, SMYD3, TERF1, HABP4,
CMTR1, CTNNB1, H2BC5, BTBD3, ZNF487, PTPRA, OLR1, RTF2, DNTTIP1, FMR1, CLCC1, CCNL2, MKI67, ARHGAP1, CT45A10, PDHX, CWC15, HDGFL1, MAK16, TKFC, NR1I2, POLR2E, BARD1, CCNO, IRF2BPL,
ZNF35, S100A6, UBE2D2, RBM24, CDKN2B, CALM2, PHF19, BCL3, CDK17, SYNE1, ZNF16, NUDT1, RANGAP1, FOXB1, ZNF232, TUBB2B, USP42, ATP6V1A, MED25, TIGD5, RNF169, AZU1, MTDH, PANK1, TOB2,
FBH1, TDRD3, RHOB, PSMC3, U2AF2, LCOR, CPNE7, CTSG, FNDC8, PTTG1IP, VTI1B, MAFG, CIBAR1, USP47, UBTFL1, CGAS, USP38, ANKRD11, CBX4, ZNF263, AGTRAP, ATRX, ZNF219
